# metanephric distal tubule development

Organism: Mus musculus
Source: Gene Ontology annotations
Aspect: biological process
Evidence codes: IEA electronic annotation

The process whose specific outcome is the progression of the metanephric distal tubule over time, from its formation to the mature structure. The metanephric distal tubule is a metanephric nephron tubule that begins at the metanephric macula densa and extends to the metanephric connecting tubule.

Genes annotated directly (1):
- Pkd2 (polycystin 2, transient receptor potential cation channel): involved in, IEA

Further genes annotated to more specific terms (6):
Pax8, Calb1, Pkd1, Umod, Pax2, Pou3f3

Identifier: GO:0072235
Parent terms: is a distal tubule development; is a metanephric nephron tubule development
Child terms with annotated genes: metanephric distal convoluted tubule development (5); metanephric thick ascending limb development (2); metanephric distal tubule morphogenesis (1)
